# kinase regulator activity

Organism: Aspergillus nidulans FGSC A4
Source: Gene Ontology annotations
Aspect: molecular function
Evidence codes: IBA biological aspect of ancestor; IEA electronic annotation

Modulates the activity of a kinase, an enzyme which catalyzes of the transfer of a phosphate group, usually from ATP, to a substrate molecule.

Genes annotated directly (2):
- ANIA_06288 (protein mobA): enables, IEA
- bcp1: enables, IBA

Further genes annotated to more specific terms (39):
- ANIA_00453 (protein pclA)
- ANIA_00655 (protein sepM)
- ANIA_00813 (Kelch motif domain protein)
- ANIA_01096 (protein clgA)
- ANIA_01272 (casein kinase II subunit beta family protein)
- ANIA_01335 (WD40 repeat domain-containing protein)
- ANIA_01370 (protein kinase activator mobB)
- ANIA_01779 (protein serine/threonine kinase activating protein nimO)
- ANIA_02137 (cyclin family protein)
- ANIA_02208 (putative NAD binding Rossmann fold oxidoreductase)
- ANIA_02211 (TFIIH complex kinase subunit CCL1)
- ANIA_03135 (PRKRIP1 family protein)
- ANIA_03755 (putative cyclin-dependent protein kinase complex component)
- ANIA_03795 (G1/S-specific cyclin)
- ANIA_04471 (putative 60S ribosome biogenesis protein Mak11)
- ANIA_04981 (protein pchA)
- ANIA_04984 (putative cyclin-like protein (Clg1))
- ANIA_05341 (frequenin)
- ANIA_06312 (CTD kinase subunit gamma)
- ANIA_07719 (putative cyclin)
- ANIA_09164 (uncharacterized protein)
- ANIA_09424 (cyclin-dependent protein kinase regulatory subunit CKS1)
- ANIA_10546 (casein kinase II subunit beta)
- ANIA_10640 (putative cyclin)
- ANIA_10734 (putative translational activator)
- ANIA_10741 (putative cyclin-dependent protein kinase complex component)
- ANIA_10853 (uncharacterized protein)
- ANIA_11038 (uncharacterized protein)
- atg13
- atg17
- hymA (Mo25 family protein hymA)
- nimE (B-type cyclin nimE)
- phoB (protein pho80)
- pkaR
- rhbA (putative GTPase rhbA)
- rpp1 (ribosomal protein P1)
- snf4 (AMP-activated serine/threonine-protein kinase regulatory subunit SNF4)
- sskA (protein sskA)
- ssn8 (cyclin-dependent protein serine/threonine kinase regulator SSN8)

Identifier: GO:0019207
Parent terms: is a enzyme regulator activity
Child terms with annotated genes: kinase activator activity (16); kinase inhibitor activity (7); protein kinase regulator activity (36)
